Organism: Canis lupus familiaris
Source: Gene Ontology annotations
Aspect: cellular component
Evidence codes: IBA biological aspect of ancestor; IEA electronic annotation; ISS sequence or structural similarity

Genes annotated directly (2):
- GFI1: part of, ISS; IEA
- CCND1 (cyclin D1): part of, ISS

Genes annotated directly: part of, IEA (39):
SP1, ETV3, HEY2, H1-0, SIN3A, NCOR2, LIN9, NR5A2, RELB, SDR16C5, HMGB1, ARID4A, GATA1, JUND, JAZF1, SP3, ZBTB16, CDX2, TFAP4, HDAC2, NR0B2, KDM1A, RBBP8, GLI3, MEN1,
HDAC1, NCOR1, HDAC3, PHF12, ZFPM1, C1D, DDX20, RCOR1, CORO2A, GPS2, CBX5, RCOR3, SPEN, LIN37

Genes annotated directly: part of, IBA; IEA (8):
GMNN, DEPDC1, LOC100682666, PRDM10, MDM4, INSM2, TBL1XR1, REST

Further genes annotated to more specific terms (11):
E2F6, MNT, TBX15, LIN52, FOXO3, MXI1, LIN54, DR1, CRY2, CTNNB1, DRAP1

GO term: transcription repressor complex
A protein complex that possesses activity that prevents or downregulates transcription.
Identifier: GO:0017053
Synonyms: transcription factor inhibitor complex; transcriptional repressor complex
Parent terms: is a transcription regulator complex
Child terms with annotated genes: RNA polymerase II transcription repressor complex (12); Cry-Per complex (1)
